microRNA set: transcription factor TFTC complex (GO:0033276)
Species: Mus musculus
Database: miEAA, GO Annotations indirect mature

microRNAs (22):
- mmu-let-7b-5p
- mmu-miR-15a-5p
- mmu-miR-1896
- mmu-miR-1954
- mmu-miR-26a-5p
- mmu-miR-3093-5p
- mmu-miR-3102-3p
- mmu-miR-326-3p
- mmu-miR-329-3p
- mmu-miR-330-5p
- mmu-miR-340-5p
- mmu-miR-342-3p
- mmu-miR-3473c
- mmu-miR-362-3p
- mmu-miR-377-3p
- mmu-miR-466f-3p
- mmu-miR-466g
- mmu-miR-466i-3p
- mmu-miR-466m-3p
- mmu-miR-466o-3p
- mmu-miR-692
- mmu-miR-7b-5p
